# 15558013-FigureS1a

Organism: Homo sapiens
Source: Harmonizome dataset GeneSigDB Published Gene Signatures
Set type: PubMedID
Association: gene-PubMedID associations by PubMedID of publication reporting gene signature
Measurement: association by data aggregation

Genes (22):
- VSNL1 (visinin like 1)
- SMAD6 (SMAD family member 6)
- TGM3 (transglutaminase 3)
- ETV2 (ETS variant transcription factor 2)
- MAPK13 (mitogen-activated protein kinase 13)
- AP1S1 (adaptor related protein complex 1 subunit sigma 1)
- KRT13 (keratin 13)
- DLG3 (discs large MAGUK scaffold protein 3)
- TTC9 (tetratricopeptide repeat domain 9)
- CHAF1B (chromatin assembly factor 1 subunit B)
- MYCN (MYCN proto-oncogene, bHLH transcription factor)
- DUT (deoxyuridine triphosphatase)
- HLF (HLF transcription factor, PAR bZIP family member)
- CCKAR (cholecystokinin A receptor)
- BDH1 (3-hydroxybutyrate dehydrogenase 1)
- ISG20 (interferon stimulated exonuclease gene 20)
- ENSA (endosulfine alpha)
- RIBC2 (RIB43A domain with coiled-coils 2)
- IFT74 (intraflagellar transport 74)
- RPL35A (ribosomal protein L35a)
- GRK6 (G protein-coupled receptor kinase 6)
- NTRK2 (neurotrophic receptor tyrosine kinase 2)

Study: PMID:15558013
Link: http://genesigdb.org/genesigdb/signaturedetail.jsp?signatureId=15558013-FigureS1a
